# nucleolar chromatin organization

Organism: Mus musculus
Source: Gene Ontology annotations
Aspect: biological process
Evidence codes: ISS sequence or structural similarity

Any process that results in the specification, formation or maintenance of the physical structure of nucleolar chromatin.

Genes annotated directly (1):
- Ddx11 (DEAD/H box helicase 11): involved in, ISS

Further genes annotated to more specific terms (8):
Baz2a, Bend3, Rrp8, Sirt1, Sirt2, Smarca5, Suv39h1, Ubtf

Identifier: GO:1990700
Synonyms: establishment or maintenance of nucleolar chromatin architecture; nucleolar chromatin organisation
Parent terms: is a chromatin organization; part of nucleolus organization
Child terms with annotated genes: rDNA heterochromatin formation (8)
